Organism: Mus musculus
Source: miEAA, miRWalk GO mature

microRNAs (29):
mmu-miR-135a-5p, mmu-miR-23a-3p, mmu-miR-30c-5p, mmu-let-7c-5p, mmu-miR-134-5p, mmu-miR-155-5p, mmu-miR-218-5p, mmu-miR-30e-5p, mmu-miR-338-3p, mmu-miR-133a-3p, mmu-miR-494-3p, mmu-miR-125b-5p, mmu-mir-137, mmu-miR-222-3p, mmu-miR-221-3p, mmu-miR-211-5p, mmu-miR-136-5p, mmu-miR-190a-5p, mmu-miR-34c-5p, mmu-miR-149-5p, mmu-let-7a-5p, mmu-miR-204-5p, mmu-miR-181a-5p, mmu-miR-2861, mmu-miR-217-5p,
mmu-miR-26a-5p, mmu-miR-296-5p, mmu-miR-205-5p, mmu-miR-470-5p

microRNA set: GO0048863 stem cell differentiation
